Organism: Schizosaccharomyces pombe
Source: PomBase single-locus phenotype annotations

Genes whose perturbation gives this phenotype (1):
- alp5 (chromatin-remodeling complex subunit Arp4): alp5-1134 (amino_acid_mutation, Not assayed or wild type, microscopy) PMID:15483052

Phenotype: decreased histone H4-K8 acetylation during vegetative growth
A cellular process phenotype observed in the vegetative growth phase of the life cycle in which acetylation of lysine at position 8 of histone H4 occurs to a lower extent than normal.
Identifier: FYPO:0005013
Synonyms: decreased histone H4K8 acetylation during vegetative growth; reduced histone H4-K8 acetylation during vegetative growth
Parent terms: is a decreased histone acetylation during vegetative growth; is a decreased histone H4 acetylation during vegetative growth
